Organism: Danio rerio
Source: Alliance of Genome Resources disease annotations
Evidence codes: IEA electronic annotation

Associated genes (1):
- aldh1a3 (aldehyde dehydrogenase 1 family, member A3): implicated via orthology, IEA based on ALDH1A3 (Hsa)

Disease: isolated microphthalmia 8
An isolated microphthalmia characterized by bilateral severe microphthalmia autosomal recessive inheritance of that has material basis in homozygous mutation in the ALDH1A3 gene on chromosome 15q26.
Identifier: DOID:0060841
Synonyms: ALDH1A3-related condition; MCOP8
Parent terms: is a autosomal recessive disease; is a isolated microphthalmia
